Gene list: PMC2749448__F1
Species: Homo sapiens
Database: Harmonizome dataset PFOCR Pathway Figure Associations 2023
Description: Transcriptional Regulation of Carbohydrate Metabolism in the Human Pathogen Candida albicans (Pathway Figure Optical Character Recognition, )
Study: PMC2749448
Link: https://pfocr.wikipathways.org/figures/PMC2749448__F1.html
Set type: pathway

Genes (11):
- PCK1 (phosphoenolpyruvate carboxykinase 1)
- GLG1 (golgi glycoprotein 1)
- GPD1 (glycerol-3-phosphate dehydrogenase 1)
- GPD2 (glycerol-3-phosphate dehydrogenase 2)
- FBP1 (fructose-bisphosphatase 1)
- ENO1 (enolase 1)
- TPI1 (triosephosphate isomerase 1)
- PGM2 (phosphoglucomutase 2)
- NDE1 (nudE neurodevelopment protein 1)
- PGK1 (phosphoglycerate kinase 1)
- PDX1 (pancreatic and duodenal homeobox 1)
